# Epithelial cell, Breast, Breast Cancer

Organism: Mus musculus
Source: CellMarker 2.0
Tissue: Breast
Condition: Breast Cancer

Marker genes (13):
- Cd24a (CD24a antigen): experiment (PMID 34815798)
- Cdh1 (cadherin 1): experiment (PMID 34815798)
- Dsp (desmoplakin): experiment (PMID 32029688)
- E-cadherin: experiment (PMID 31806873, 32848211)
- Epcam (epithelial cell adhesion molecule): experiment (PMID 33378681, 34373258, 34815798)
- Jup (junction plakoglobin): experiment (PMID 31417182, 32029688)
- Krt17 (keratin 17): experiment (PMID 32931746)
- Krt18 (keratin 18): experiment (PMID 32931746, 34030676)
- Krt19 (keratin 19): experiment (PMID 32029688)
- Krt5 (keratin 5): experiment (PMID 32931746)
- Krt7 (keratin 7): experiment (PMID 32931746)
- Krt8 (keratin 8): experiment (PMID 32931746)
- ZO-1: experiment (PMID 31417182)

Cell Ontology: CL:0000066
Papers: Inducible formation of leader cells driven by CD44 switching gives rise to collective invasion and metastases in luminal breast carcinomas. Oncogene 2019 (PMID 31417182) | A novel metadherinΔ7 splice variant enhances triple negative breast cancer aggressiveness by modulating mitochondrial function via NFĸB-SIRT3 axis. Oncogene 2019 (PMID 31806873) | Deregulation of ribosomal protein expression and translation promotes breast cancer metastasis. Science (New York, N.Y.) 2020 (PMID 32029688) | Her2 promotes early dissemination of breast cancer by suppressing the p38-MK2-Hsp27 pathway that is targetable by Wip1 inhibition. Oncogene 2020 (PMID 32848211) | Cell-Autonomous versus Systemic Akt Isoform Deletions Uncovered New Roles for Akt1 and Akt2 in Breast Cancer. Molecular cell 2020 (PMID 32931746) | Aging-Associated Alterations in Mammary Epithelia and Stroma Revealed by Single-Cell RNA Sequencing. Cell reports 2020 (PMID 33378681) | Single-cell transcriptomics reveals the effect of PD-L1/TGF-β blockade on the tumor microenvironment. BMC biology 2021 (PMID 34030676) | PI3Kα inhibitor CYH33 triggers antitumor immunity in murine breast cancer by activating CD8 + T cells and promoting fatty acid metabolism. Journal for immunotherapy of cancer 2021 (PMID 34373258)
